Disease: Cortical Dysplasia
Species: Homo sapiens
Database: DisGeNET, curated associations
UMLS: C0431380
Class: Congenital Abnormality

Associated genes (14):
- MTOR (mechanistic target of rapamycin kinase): score 0.46; CTD; 1 papers
- TUBB2B (tubulin beta 2B class IIb): score 0.41; CTD; 1 papers
- DYNC1H1 (dynein cytoplasmic 1 heavy chain 1): score 0.40; CTD; 1 papers
- NDST1 (N-deacetylase and N-sulfotransferase 1): score 0.40; CTD; 1 papers
- KIF2A (kinesin family member 2A): score 0.40; CTD; 1 papers
- KIF5C (kinesin family member 5C): score 0.40; CTD; 1 papers
- TUBG1 (tubulin gamma 1): score 0.40; CTD; 1 papers
- PIK3CA (phosphatidylinositol-4,5-bisphosphate 3-kinase catalytic subunit alpha): score 0.31; CTD; 1 papers
- SLC1A1 (solute carrier family 1 member 1): score 0.31; CTD; 1 papers
- AKT3 (AKT serine/threonine kinase 3): score 0.31; CTD; 1 papers
- HRAS (HRas proto-oncogene, GTPase): score 0.30; CTD; 1 papers
- TBCD (tubulin folding cofactor D): score 0.30; CTD; 1 papers
- KIFBP (kinesin family binding protein): score 0.30; CTD; 1 papers
- WDR62 (WD repeat domain 62): score 0.30; CTD; 1 papers
